TNFRSF1B (Homo sapiens): relations recorded in MSigDB transcription factor motif sets

TNFRSF1B has its expression controlled by REL; RELA.